Growth Hormone Signaling Pathway
Rattus norvegicus, SMPDB, Enrichment Map gene sets

Identifier: SMP0120947
Note: members projected from human orthologs

Genes (19):
- Mapk1 (mitogen activated protein kinase 1)
- Hras (HRas proto-oncogene, GTPase)
- Grb2 (growth factor receptor bound protein 2)
- Gh1 (growth hormone 1)
- Ins2 (insulin 2)
- Prkca (protein kinase C, alpha)
- Raf1 (Raf-1 proto-oncogene, serine/threonine kinase)
- Jak2 (Janus kinase 2)
- Mapk3 (mitogen activated protein kinase 3)
- Plcg1 (phospholipase C, gamma 1)
- Slc2a4 (solute carrier family 2 member 4)
- Ptpn6 (protein tyrosine phosphatase, non-receptor type 6)
- Shc1 (SHC adaptor protein 1)
- Rps6ka1 (ribosomal protein S6 kinase A1)
- Irs1 (insulin receptor substrate 1)
- Map2k1 (mitogen activated protein kinase kinase 1)
- Stat5b (signal transducer and activator of transcription 5B)
- Ghr (growth hormone receptor)
- Stat5a (signal transducer and activator of transcription 5A)
